Organism: Mus musculus
Source: MSigDB 2026.2.Mm, Mammalian Phenotype Ontology

Members (208):
Adamtsl2, Akr1a1, Aldh1a3, Alkbh1, Alx1, Ankrd11, Apaf1, Aqp3, Arid5b, Arl6, Ascl1, Atf5, Atp11a, Atr, B3glct, B3gnt2, B9d2, Baz1b, Bbs1, Bbs2, Bbs4, Bmp4, Bmp5, Bmp7, Brd2,
Brd4, Carns1, Casp3, Casp9, Cckar, Ccn2, Ccno, Cdk13, Cdo1, Cdon, Cep290, Cert1, Cetn2, Cfap206, Cftr, Chd7, Chl1, Chst11, Chuk, Cnga2, Col11a2, Col1a1, Col2a1, Cplane1, Crebbp,
Crk, Crkl, Csgalnact1, Ctnnb1, Ctnnbip1, Ddr2, Dhcr7, Disp1, Dkk1, Dlx5, Dlx6, Dnmt3b, Dpcd, E2f4, Ebf2, Eda, Ehbp1l1, Ehmt1, Etv5, Eya1, Fancl, Fbln1, Fezf1, Fezf2, Fgf10,
Fgf9, Fgfr1, Fgfr2, Fgfr3, Foxc1, Foxg1, Frem1, Fst, Gas1, Gas2l2, Gdf11, Gfy, Gja1, Gli3, Gmnc, Gng8, Gnptab, Gpc6, Gsc, Gsx2, Gt(ROSA)26Sor, Gtf2i, Gusb, H2bc21, Hat1,
Hbs1l, Hcfc1, Hesx1, Hhat, Hras, Hspg2, Idua, Ift27, Insm1, Itgb4, Kdf1, Kif27, Kirrel3, Lgals1, Lmo4, Lrp2, Lrp6, Ltbp3, Lztr1, Marveld2, Mbd5, Memo1, Mettl5, Mir140, Mkks,
Morc2a, Msx1, Nell1, Nkd1, Npc1, Npr2, Npy1r, Npy2r, Nrp2, Nxnl2, Or2b4, Otx2, Pak1ip1, Pax6, Pax7, Pcsk6, Pdgfc, Pdgfra, Pgap1, Phex, Pkdcc, Pou2af2, Prdm16, Prickle1, Prkra,
Prtg, Psip1, Psph, Ptpn11, Rai1, Rdh10, Ripk4, Rogdi, Ror2, Rpgrip1l, Rpl38, Runx2, Ryk, Sall4, Satb2, Schip1, Sec23b, Sfn, Sh3pxd2a, Sh3pxd2b, Six1, Slc10a7, Smg9, Sp3, Sp8,
Spry2, Tbx15, Tbx22, Tcf7l2, Tcof1, Tet1, Tfap2a, Tfcp2l1, Tgds, Tgfb3, Tgif1, Tiparp, Tmco1, Tmem107, Tmem94, Tnfrsf11a, Trim71, Trp63, Trp73, Trpc2, Trps1, Ttc8, Twsg1, Vax1, Vmn2r1,
Vmn2r116, Vmn2r117, Vmn2r81, Wbp11, Wdr11, Wwp2, Zeb1, Zfp423

Gene set: MP_ABNORMAL_NOSE_MORPHOLOGY
any structural anomaly of the organ that is specialized for smell and is part of the respiratory system
Exact source: MP:0002233
